# Dexchlorpheniramine H1-Antihistamine Action

Organism: Homo sapiens
Source: SMPDB, Enrichment Map gene sets

Genes (8):
PRKCB, PLCB1, GNB1, GNG2, ITPR1, GNAQ, HRH1, NFKB1

Identifier: SMP0056811
